Organism: Mus musculus (genes given as human orthologs)
Source: Harmonizome dataset MPO Gene-Phenotype Associations
Set type: phenotype
Association: gene-phenotype associations from phenotyping studies of knockout mice
Measurement: association by various assays depending on phenotype

Genes (7):
KCNJ10, KIT, SLC26A4, SCARB2, ATP6V0A4, FOXI1, GJB6

Gene set: absent endocochlear potential
absence of the electrical potential difference between the endolymphatic and perilymphatic compartments of the cochlea, indicating a primary defect in fluid homeostasis of the inner ear (Mammalian Phenotype Ontology, MP_0004410)
Link: http://www.informatics.jax.org/searches/Phat.cgi?id=MP:0004410
